Gene list: complement receptor activity
Species: Homo sapiens
Database: Harmonizome dataset GO Molecular Function Annotations 2023
Description: Combining with any component or product of the complement cascade and transmitting the signal from one side of the membrane to the other to initiate a change in cell activity. (Gene Ontology, GO_0004875)
Link: http://amigo.geneontology.org/amigo/term/GO:0004875
Set type: molecular function
Association: gene-molecular function associations from curated gene annotations
Measurement: association by literature curation

Genes (12):
C3AR1, C5AR1, C5AR2, CMKLR1, CR1, CR2, FPR1, FPR2, FPR3, GPR32, GPR32P1, GPR33
